Organism: Homo sapiens
Source: Enrichr library lncHUB lncRNA Co-Expression
Set type: genes whose expression correlates most with the named gene across public RNA-seq samples
Resource: https://amp.pharm.mssm.edu/lnchub/

Genes (100):
- HEG1 (heart development protein with EGF like domains 1)
- LMO3 (LIM domain only 3)
- TSHR (thyroid stimulating hormone receptor)
- ST3GAL1 (ST3 beta-galactoside alpha-2,3-sialyltransferase 1)
- PPP1R21 (protein phosphatase 1 regulatory subunit 21)
- FAM167A (family with sequence similarity 167 member A)
- TG (thyroglobulin)
- IYD (iodotyrosine deiodinase)
- SLC25A29 (solute carrier family 25 member 29)
- DAPK2 (death associated protein kinase 2)
- DIO2 (iodothyronine deiodinase 2)
- ZNF804B (zinc finger protein 804B)
- TXNL1 (thioredoxin like 1)
- KHDRBS2 (KH RNA binding domain containing, signal transduction associated 2)
- CPQ (carboxypeptidase Q)
- RIOX2 (ribosomal oxygenase 2)
- DUOX1 (dual oxidase 1)
- ST6GAL2 (ST6 beta-galactoside alpha-2,6-sialyltransferase 2)
- DMRT3 (doublesex and mab-3 related transcription factor 3)
- KCNJ16 (potassium inwardly rectifying channel subfamily J member 16)
- ARMCX2 (armadillo repeat containing X-linked 2)
- SLC17A5 (solute carrier family 17 member 5)
- VEGFC (vascular endothelial growth factor C)
- DRC11 (dynein regulatory complex subunit 11)
- PBXIP1 (PBX homeobox interacting protein 1)
- FOXE1 (forkhead box E1)
- SFTA3 (surfactant associated 3)
- SNX5 (sorting nexin 5)
- SHISA2 (shisa family member 2)
- CRYGN (crystallin gamma N)
- MTCH1 (mitochondrial carrier 1)
- APLP2 (amyloid beta precursor like protein 2)
- ENTREP1 (endosomal transmembrane epsin interactor 1)
- PDE8B (phosphodiesterase 8B)
- FRMD3 (FERM domain containing 3)
- NPNT (nephronectin)
- KCNAB1 (potassium voltage-gated channel subfamily A regulatory beta subunit 1)
- TRMT9B (tRNA methyltransferase 9B (putative))
- SLC26A7 (solute carrier family 26 member 7)
- CLN5 (CLN5 lysosomal BMP synthase)
- EXOC6 (exocyst complex component 6)
- RCBTB1 (RCC1 and BTB domain containing protein 1)
- MXRA7 (matrix remodeling associated 7)
- SLC4A5 (solute carrier family 4 member 5)
- NPC2 (NPC intracellular cholesterol transporter 2)
- PAX8 (paired box 8)
- C16orf89 (chromosome 16 open reading frame 89)
- VSTM4 (V-set and transmembrane domain containing 4)
- PBX3 (PBX homeobox 3)
- CTSB (cathepsin B)
- TPO (thyroid peroxidase)
- TMEM50B (transmembrane protein 50B)
- WDR41 (WD repeat domain 41)
- SLC26A4 (solute carrier family 26 member 4)
- FNDC1 (fibronectin type III domain containing 1)
- TMEM215 (transmembrane protein 215)
- CDC50B (cell division cycle 50 P4-ATPase accessory subunit B)
- ZBED2 (zinc finger BED-type containing 2)
- MESD (mesoderm development LRP chaperone)
- DOCK9 (dedicator of cytokinesis 9)
- ECRG4 (ECRG4 augurin precursor)
- WDR86 (WD repeat domain 86)
- HIRA (histone cell cycle regulator)
- FSCN2 (fascin actin-bundling protein 2, retinal)
- TCTN3 (tectonic family member 3)
- RSPH6A (radial spoke head 6 homolog A)
- CRYBG3 (crystallin beta-gamma domain containing 3)
- SH3BGRL2 (SH3 domain binding glutamate rich protein like 2)
- PEF1 (penta-EF-hand domain containing 1)
- CPVL (carboxypeptidase vitellogenic like)
- MGAT4C (MGAT4 family member C)
- NKX2-1 (NK2 homeobox 1)
- LPCAT2 (lysophosphatidylcholine acyltransferase 2)
- MUC15 (mucin 15, cell surface associated)
- TCERG1L (transcription elongation regulator 1 like)
- BMP8A (bone morphogenetic protein 8a)
- CERT1 (ceramide transporter 1)
- AFAP1L2 (actin filament associated protein 1 like 2)
- DUOX2 (dual oxidase 2)
- LIPG (lipase G, endothelial type)
- ENTPD1 (ectonucleoside triphosphate diphosphohydrolase 1)
- WSCD2 (WSC domain sialate O sulfotransferase 2)
- PLPP3 (phospholipid phosphatase 3)
- SORBS2 (sorbin and SH3 domain containing 2)
- LRRC2 (leucine rich repeat containing 2)
- SDC2 (syndecan 2)
- TPMT (thiopurine S-methyltransferase)
- SPRING1 (SREBF pathway regulator in golgi 1)
- SNX1 (sorting nexin 1)
- AFF1 (ALF transcription elongation factor 1)
- HHEX (hematopoietically expressed homeobox)
- RAPGEF3 (Rap guanine nucleotide exchange factor 3)
- CYRIA (CYFIP related Rac1 interactor A)
- INPP5J (inositol polyphosphate-5-phosphatase J)
- C16orf46 (chromosome 16 open reading frame 46)
- C22orf39 (chromosome 22 open reading frame 39)
- DUOXA1 (dual oxidase maturation factor 1)
- ITGA9 (integrin subunit alpha 9)
- ZBTB4 (zinc finger and BTB domain containing 4)
- ATP13A4 (ATPase 13A4)

Gene set: LINC00415
